Phenotype: sparse vibrissae
Species: Mus musculus
Database: Mouse Genome Informatics, Mammalian Phenotype annotations of single-gene genotypes
Description: few and widely spaced stiff hairs that project from the face around the nose of most mammals, and which act as touch receptors
Identifier: MP:0001283
Synonyms: sparse contour hair; sparse sinus hair; sparse touch hair; sparse whiskers
Parent terms: is a abnormal vibrissa morphology

Genes whose perturbation gives this phenotype (8):
- Sha (shaven): Sha/Sha
- Ctnnb1 (catenin beta 1): Ctnnb1<tm1(Nfkbia)Rsu>/Ctnnb1<+> PMID:11585809
- Hephl1 (hephaestin-like 1): Hephl1<cw-thd>/Hephl1<cw-thd>
- Foxn1 (forkhead box N1): Foxn1<nu-2J>/Foxn1<nu-2J>
- Vdr (vitamin D (1,25-dihydroxyvitamin D3) receptor): Vdr<tm1Ska>/Vdr<tm1Ska> PMID:9241280
- Ctsl (cathepsin L): Ctsl<tm1Alpk>/Ctsl<tm1Alpk> PMID:15154914
- Gtf2ird1 (general transcription factor II I repeat domain-containing 1): Gtf2ird1<tm1Hrd>/Gtf2ird1<tm1Hrd> PMID:22198572
- Spink5 (serine peptidase inhibitor, Kazal type 5): Spink5<tm1Hov>/Spink5<tm1Hov> PMID:15619623
